Disease: Parkinson's disease 8
Species: Rattus norvegicus
Database: Rat Genome Database disease ontology annotations
Description: A late onset Parkinson's disease that has material basis in heterozygous mutation in the LRRK2 gene, which encodes leucine rich repeat kinase 2 (dardarin), on chromosome 12q12.
Identifier: DOID:0060371
Synonyms: autosomal dominant Parkinson's disease 8; autosomal dominant Parkinson disease 8; LRRK2-RELATED CONDITION; PARK8; Parkinson disease 8
Parent terms: is a autosomal dominant disease; is a late onset Parkinson's disease
Evidence codes: ISO sequence orthology; ISS sequence or structural similarity

Genes annotated directly (1):
- Lrrk2 (leucine-rich repeat kinase 2): ISO from OMIM; ISO from ClinVar PMID:15541308; ISO PMID:21796139; 1 more
